GO0001553 luteinization
Homo sapiens, miEAA, miRWalk GO mature

microRNAs (20):
- hsa-miR-769-5p
- hsa-miR-34a-5p
- hsa-miR-140-5p
- hsa-miR-335-5p
- hsa-miR-23b-3p
- hsa-miR-7-5p
- hsa-miR-93-5p
- hsa-miR-590-3p
- hsa-miR-26b-5p
- hsa-miR-125b-5p
- hsa-miR-93-3p
- hsa-miR-155-5p
- hsa-miR-222-3p
- hsa-miR-21-5p
- hsa-miR-124-3p
- hsa-let-7b-5p
- hsa-miR-324-3p
- hsa-miR-1229-3p
- hsa-miR-1226-3p
- hsa-miR-32-5p
